GO term: FAD-dependent H3K4me/H3K4me3 demethylase activity
Species: Canis lupus familiaris
Database: Gene Ontology annotations
Description: Catalysis of the removal of a methyl group from a di- or a monomethyl-lysine residue at position 4 of the histone H3 protein. This is a flavin adenine dinucleotide (FAD)-dependent amine oxidation reaction.
Identifier: GO:0140682
Synonyms: histone H3-di/monomethyl-lysine-4 FAD-dependent demethylase activity
Parent terms: is a oxidoreductase activity, acting on paired donors, with incorporation or reduction of molecular oxygen; is a histone H3K4 demethylase activity
Aspect: molecular function
Evidence codes: IBA biological aspect of ancestor; IEA electronic annotation

Genes annotated directly (2):
- KDM1B (lysine demethylase 1B): enables, IEA
- KDM1A (lysine demethylase 1A): enables, IEA; IBA
